WAGR syndrome
Homo sapiens, Enrichr library Rare Diseases AutoRIF ARCHS4 Predictions

Set type: genes associated with a disease
Resource: https://amp.pharm.mssm.edu/geneshot/

Genes (200):
SORT1, KCNA2, HPR, DAAM2, FMN2, PTPRM, SCARB2, CTIF, ZC3H7B, HECTD4, MRAS, KATNAL1, SPAG9, TRIP12, DAB2IP, NDST1, UNC80, SLC12A4, AGT, KNG1, ABAT, UBR3, GTF2IP4, SLC38A3, SCD5,
NAV2, EPB41L2, RAPGEF5, SPTBN1, RAB11FIP5, HTRA1, MEGF8, RABGAP1, FKBP9, MTSS2, EIF4G3, ASAP1, ACSM2A, CPD, TEAD1, FRY, NEO1, FMNL2, ARHGEF12, SPARC, SPTAN1, PAFAH1B1, KIF1B, AGXT, GABBR1,
ARHGEF11, NOTCH2, SYNJ2, PREPL, DENND5A, MACF1, DOCK1, SETD7, WNK1, PTPN21, ARHGEF17, CSRP1, GLUD1, BMPR2, ZBTB47, H6PD, PCDHGC3, RASGRF1, CPE, TLN2, PAH, KCNMA1, TJP1, WDFY3, NID1,
CPB2, DST, RTN4, ERC1, EPB41L3, CDC42BPB, ATRN, RPS6KA2, ARHGAP21, SECISBP2L, PHLDB1, BLTP1, JCAD, ARHGAP35, NPTN, SLC23A2, TOM1L2, TNS3, TIMP2, ZCCHC24, SIK2, GATM, LMTK2, ACSM5, SH3PXD2A,
SERPINC1, GJB1, DLC1, TRIO, MAP4, CAMSAP2, ANO6, APP, AFF4, KIAA1549L, EHBP1, TNS1, TSPAN9, APOC4-APOC2, AK5, ATP2B4, MTCL2, VTN, RAPH1, NCKAP1, FSTL1, MYO5A, PPP3R1, AKAP11, KIF13A,
LRP1, LAMB1, MPRIP, NFASC, MPDZ, F2, PALM2AKAP2, LAMC1, ZMAT3, WSB2, DIP2B, EVC, DYNC1H1, DKK3, NFIC, MXRA7, F11, ZFYVE9, SLC25A18, TMTC1, ACO1, PCNX1, EDIL3, GPRC5B, HIPK2,
ORM2, FAM168A, MBNL2, PSD3, TECPR2, MAP1A, ZHX3, TMOD2, LPAR1, GNAO1, DIP2C, LAMB2, ANK2, DNAAF9, BCL2L2, MYO1B, EXOC6B, CDC50A, IGF2R, SAMD4A, BACE1, MYORG, SASH1, DCHS1, RGN,
CRIM1, NF1, QKI, ZNF704, AFAP1, FNDC3B, IL6ST, MAOB, ANGPTL3, C4A, BPNT2, PXDN, USP34, PTPRK, AKT3, PARVA, OGDHL, TF, ARHGAP5, SEMA5A, DLG1, PLG, NACC2, HSD17B6, PRKCE
